# MNT (MAX network transcriptional repressor) (part 5 of 5)

Organism: Homo sapiens
Source: GTRD 20.06
Method: at least one ChIP-seq meta-cluster of the factor in the promoter, -1000 to +100 bp from the transcription start site

Bound genes, continued:
LINC01194, AC018755.1, MTNAP1, ARF3, ENSG00000256825, ANO6, FAM174A, WARS2, TMEM127, RILPL2, ENSG00000234556, RPL18, EWSAT1, TSSK6, GNPAT, CRACR2A, ENSG00000254345, ZNF341-AS1, COSMOC, RFWD3, RBM8A, SCYL3, TMEM272, ARL2BP, PRDX5,
FAM86HP, PROC, VTN, STX8, FOXK1, AL138831.1, ABI1, AL031665.2, CDS1, ZBTB20, APBA3, ASNSD1, EMC2, MIR1302-3, MADD, SETD6, IGHMBP2, ENSG00000271266, DNASE1L1, GIPR, CHCHD6, NEK4, GDPGP1, NAA38, SPATA2L,
DCAF7, LINC02072, SNORA7A, DNAJC9-AS1, EIPR1, HERC5, NT5M, COPS4, MEAF6, LRIG3, FCF1, ZNF713, SLC37A3, LRIG3-DT, AL022313.2, ZFR2, MIR4479, XRCC2, HBP1, SYNCRIP, SNAPC4, PRMT5, MSI2, TMEM158, TST,
CDH23, TRAPPC6B, ABL2, MARCHF6-DT, CSAD, PPP1R8, SKP2, ZBTB38, TM9SF1, PKP4, PDIA4, KDM1B, ARL1, ENSG00000258674, JKAMP, LIPT2-AS1, TRUB1, GPSM2, HES2, PLCL1, TMX2-CTNND1, NUP107, EIF3F, UBE2A, KNDC1,
SAMSN1-AS1, ELFN1-AS1, TMEM238L, IQUB, TXN, LMNTD2-AS1, GPR160, VPS37D, MIR8070, TCEA1, MRRF, RHOC, GPR146, LINC01790, IMP3, SLC25A46, ZFAND4, ZNF296, PYGO2, REXO1, C19orf12, ZNF277, AL392172.1, ALKBH2, MTPN,
PLEKHG2, MIR3912, MANBAL, LINC02982, ENSG00000261485, TIGD5, UFSP2, ARHGAP24, SMC6, PRKCZ, HSD17B7, FLJ30679, SETD4, PAQR5, ROM1, CCDC137, RNASEH2B, ATG3, ZNF594, CMBL, CLCN7, PUS10, NDUFS3, UPP1, MXD1,
SLC6A9, APOO, ATP5MG, ENSG00000229143, SORL1, PSMA6, XPO1, KLHL12, ZNF816, CCZ1P1, EPG5, FTSJ3, CDC20, LOC646548, AL442128.2, ENSG00000228323, METTL13, DNAJC19, NSUN4, TRMT61B, HOXC9, ZNF233, LINC00943, RASSF2, GIGYF2,
WDR4, RPL37, HMGB2, ZNF280D, OBSL1, PRKD3-DT, CLBA1, COMMD4, SSU72, VRK2, TEX10, PPP4R3B-DT, DEPDC1, AL158032.2, EEF1G, RBM26, TPRG1L, LRCH4, HADHA, TKTL1, MGA, ENSG00000236200, DDX59-AS1, ZGRF1, ADAM11,
POLA2, ENSG00000253552, SEC24B, CIMIP5, ENSG00000267188, PIP4K2B, LRRC37A5P, GALE, ENSG00000259347, CBFB, HOXB4, ZNF687-AS1, PDCD7, ITGAE, CCDC134, PCOLCE, RBM4B, UPF3B, TCAM1P, ZNF184, ENSG00000224093, PPP6R1, AC011511.3, EMC8, RNU6-1073P,
ENSG00000227907, PCGF2, TTLL9, ENSG00000269388, TMEM51, AC114730.1, NCOA6, ENSG00000267598, DARS2, HLCS, DUSP18, CDR2, ZNF816-ZNF321P, ENSG00000255823, ANKZF1, AC022784.6, HNRNPU, TMEM237, FAM222A, TMEM234, RCOR1, RAPGEFL1, SNX33, SLC7A1, H4C2,
KCMF1, ENSG00000260285, TMEM220, COA6, SEZ6L2, COL7A1, CHP1, CXXC4, GAR1, CLCF1, UROD, ENSG00000254897, EHHADH, MED4, GABARAPL2, TPK1, RNF138, SDK1, ABCA7, ANKRD10, AC082651.4, CALU, WDR74, ENSG00000273244, ENSG00000228236,
ZNF540, KLF7, KIF4A, LINC02014, NDUFB2, NARF, PGAM5, SHMT2, ENSG00000249262, ENSG00000279827, ABCG2, ZNF726, SNRPE, ENSG00000245750, NUDT22, TMEM268, ARK2C, ENSG00000282836, RBM43, VIRMA, DNAI1, AL356414.1, PPP6R3, POP4, SPTSSB,
FBXO24, AL353771.1, AC009133.2, TMEM14B, SERBP1, SP5, PINX1, SPRY1, SLC25A16, DNPH1, CYB5A, CLCC1, ZMPSTE24, HSPA1B, ITK, RASD2, ENSG00000187172, NDUFA11, NACA4P, PLEKHN1, POLR3B, TMED4, CHST13, RBM18, RADIL,
LUZP1, TMCO6, GTF2E2, VDAC1P13, ENTPD4, GTF2H1, HADH, PCGF5, TFB1M, EBNA1BP2, FUT1, DALRD3, MCOLN1, TAP2, UBL7-DT, LEPR, NIPSNAP1, MIDEAS, MCM8-AS1, CDK5RAP2, LOC101928053, SNW1, MON1B, ZNF765, E2F2,
SNORA64, DNAAF4-CCPG1, SYS1, OCEL1, AC013565.3, ZDHHC1, NDUFA10, WDSUB1, ZNF322, U2AF2, RN7SL3, ENSG00000278200, ENSG00000228776, AC090559.2, SNCAIP-AS3, BRD10, ZNF718, ENSG00000269646, FANCG, PLRG1, PDGFRB, NOL4L, RAD21-AS1, ENSG00000283162, DRC3,
JUP, H2BC15, LOC124903852, ZNF529, ENSG00000267110, WASHC2FP, CIAO2B, AC092944.1, PIP5K1B, CBR3-AS1, LINC01443, ENSG00000282988, SMAD3-AS1, TMEM260, JAK2, WDCP, LOC102723536, ARHGAP21, CCDC150, IFT140, ATF3, GTF2IRD1, SMDT1, TAGLN2, CYLD-AS1,
BCL2L2, SLC30A1, AL034548.1, TOP2A, KCTD20, STK17B, MYMK, AC008572.1, ZNF692, TRIM11, CHAC2, EDC3, ENSG00000256966, ENSG00000255073, HMGN2, RUNDC3A, MAP7, UCHL5, UBAC1, ABHD17B, GMNN, SDR39U1, FAAP20, L2HGDH, RPL7AP83,
NDUFC2, KLF5, OTOP2, ENSG00000271853, ANKRD36BP2, CSTF1, MNX1, CTCF, USF1, MDM2, PUM2, TRIM67, DAXX, LOC124904687, PDPR, SERHL2, ALDH16A1, BRPF1, ERAP2, GDAP2, FBXL5, MIR548AW, SKA2, DNAH3, REEP5,
TRIM27, AC126763.1, PCBD2, UTRN, NOSIP, ENSG00000204860, NPM3, S100A16, SH3GLB1, AC078850.2, AKNA, RNA5SP429, ALOX12B, DVL1, ARPC4, AFG1L, SUGT1P4-STRA6LP, ENSG00000283117, ARMC7, MED15P9, PFKFB3, CABIN1, TMEM30A-DT, TBL2, SDHAP3,
ZNF641, EXOC3L4, NDUFA8, SNHG11, AC021188.1, ANXA6, AC117500.3, SUN3, ACER2, ENSG00000230530, ZCRB1, ZNF271P, VPS8, PAWR, SOCS7, ZBTB4, DDR1, SCARB2, FZD9, ENSG00000272921, ANKRD40, ENSG00000278180, KCNH5, ENSG00000214289, ENSG00000274688,
ZFAS1, ENOPH1, ENSG00000260572, TTC19, MRGPRF-AS1, EXTL3, C2CD5, RBM12, SLC25A1, ATG10, SRSF5, GCN1, AC134043.2, ECHDC1, TTC12-DT, ACAD9, EMC1, INSR, TRIM13, TPT1, AC104151.1, RAB17, RAE1, LINC02029, WT1-AS,
TIMMDC1, PUS1, NEURL4, TBCD, TRMT10B, RNU6-1212P, CCDC138, MAN2A1, GIRGL, PTPN1, SARS1, B3GALNT2, ADAM9, ENSG00000253320, GPNMB, RASGEF1B, MRPL14, ARHGAP32, RTRAF, DTL, MYO1B-AS1, PMS1, HIST1H3B, ATP5MJ, VARS2,
BAG1, EGFR-AS1, ENSG00000256725, DCXR-DT, PDCL, ZFP14, MARCHF2, PREX1, PRKCE, DBF4, ZNF213, SQOR, NAMPT, ZNF652-AS1, PDE4A, ARC, MAGED1, PIP4K2C, PKNOX1, RASSF4, FBXW7, ELP2, ENSG00000272677, SLC13A3, RPL39P28,
AURKAIP1, TECR, KLF1, LMNB1-DT, ENSG00000273571, MAOA, TTC14-DT, ZNF251, SLC25A43, ENSG00000227014, NDUFAF6, LENG9, ABCB6, LRRC40, SEMA4D, SFT2D2, ENSG00000254762, PSME2P3, AF111169.2, LGI1, TCIRG1, TSPAN18, NADK2, GLYCTK, ZNF83,
NSFL1C, RNF111, VWA3B, TMEM63B, ENSG00000158169, GOLIM4, LINC00958, AP004609.3, AC053503.5, ELP1, BCAP29, SMIM19, GPR176-DT, ZNF416, YIPF6, ENSG00000227706, ALKBH8, ADRM1, LRP1, TCF12, ACE2, ANKDD1B, HINT3, CREB3, CSNK1G1,
ARPC4-TTLL3, KPNA7, COA7, GID8, SLBP, SEPTIN7, AIG1, NDUFA2, YWHAQ, HJV, ACBD4, GTF2E1, AMPD2, RPGR, UBA1, ENSG00000251015, FLNC-AS1, ANO8, LDLRAD4, DOCK8, SCAT1, RNU6-418P, CCDC43, EWSR1, ASB16-AS1,
PDIA6, COX17, ANKRD13A, KIAA1671, CDC25B, RFFL, LRRC46, RICTOR, SLC45A4, SLC2A1-DT, ZNF496, HIPK1, NRM, HROB, NFYB, DYNLT1, SAMD13, HDAC8, INIP, NUS1, TRAM2-AS1, NPAT, KRT23, MIR3143, RAB13,
WRNIP1, ZHX2, CPNE7, ZNF189, FBXL2, CCDC91, ENSG00000241690, INTS6L, RNU7-124P, CBX1, IFI6, SDK2, AC090115.1, PSTPIP1, HSPA13, SYN2, UBA6, TM7SF3, BPI, VPS39, ADD3-AS1, NR3C2, ENSG00000280138, BET1, FKBP3,
UQCC2, ATF2, NVL, PTPN13, ZC3HC1, ARHGEF6, ZNF569, IL23A, MIR6821, CRTC2, LINC02843, HLTF, LMO2, ENSG00000271849, PKD1, PPP1R11, TEN1-CDK3, PPIP5K2, SLC12A4, ANKRD34A, ANKRD11, TBC1D24, ENSG00000272523, H3-3B, ENSG00000249406,
POLDIP3, CEMIP2, ZNF12, ZBTB22, DNM1, HRAS, TBC1D16, MRPS12, ENSG00000280365, ENSG00000223546, FDX1, KREMEN1, MST1R, KRTAP1-3, MBOAT7, MYO1E, SLC25A28, OTUD1, ENSG00000228065, ANKRD46, THAP7-AS1, KBTBD3, NCBP1, YIPF1, MPIG6B,
MAGEA12, PLK1, PCF11, CFAP58, NRBP1, ZSWIM3, ENSG00000235214, HMOX2, IFI27L1, PIGZ, DAGLB, HNRNPA1, LOC105372988, SDHAF1, DNA2, ANTKMT, TOM1, RNF150, MIR4507, NEIL1, FIBP, MECR, RBSN, GXYLT2, ACRBP,
HSPA8, JAG1, UBE2Q2P13, CALCOCO2, PIP4P1, PRKG2, CLK2, ENSG00000254732, ENSG00000280187, ENSG00000272273, DXO, VPS4B, ENSG00000277602, PKP4-AS1, RPL32P3, HYLS1, FIGNL1, FDPS, CFAP20DC, ENSG00000273998, AP3M1, MINCR, ENSG00000182814, PRPF3, ZNF384,
ENSG00000144455, AC112907.3, ARSG, ZFP36L2, FLT3, TXNDC12, AC022154.1, FBXW8, CABLES1, STPG2, ADAP2, ENSG00000228322, ZNF675, UQCC1, MICAL2, CCDC74A, LAMP1, AAR2, AKNAD1, GALT, SYCN, MAP3K5, ENSG00000224117, AL008723.2, DNAJC25,
PYCR3, MED27, MARVELD2, TOX4, USP6, SBF2-AS1, POLR3K, ZDHHC3, ENSG00000259053, CEP15, TRABD-AS1, ENSG00000267852, ACSL1, SOCS2, ISG20, ENSG00000257921, SHB, ZNF20, HNRNPUL2, ENSG00000226964, RNF222, SNORD25, H2AC17, GUSBP11, DNMT3B,
MAPKBP1, GSTP1, NFIL3, SEC1P, ZNF33A, ENSG00000217801, MIR153-1, YAE1-DT, LINC01686, SYT3, ENSG00000236307, ENSG00000256073, H2BC18, LINC00690, FAHD2A, ENSG00000223791, GPT, ENSG00000273154, CPT1C, ENSG00000253981, EIF3I, CRBN, ATP5ME, RYK, RBM27-POU4F3,
LINC00240, SEH1L, PTPN23, DPF2, USP49, LINC00896, SAP18, STARD3NL, ENSG00000229694, CDH3, GOLGA1, TIGD1, HIKESHI, ZSCAN2, AC122710.1, ZNF443, TYSND1, ZDHHC6, DNAJC25-GNG10, MIR3667HG, PSD, ZNF652, DDX39A, OGFR-AS1, ZNF525,
MAPK1IP1L, ATOSB, H2AZ2-DT, CACNA2D4, SERTAD1, PDCD6IP, VTRNA1-2, AC132872.2, RUSC1, XPO6, CENPP, METTL4, ATAT1, CNGB1, SLC25A40, ARFRP1, TRIM7, NFKB2, BTBD10, HNF1A, AL645941.1, PFKL, RN7SKP91, SLC48A1, ENSG00000230955,
KDM4A, PPP2R5B, NIPBL, POU2F1, CA5B, LRCH3, ENSG00000214559, AC009061.1, AC073957.1, RPL36A, KIDINS220, ACP1, RAB22A, MAGED2, KRTAP19-1, MYH6, TRIO, CDH24, SPHK2, LYPLA2, RALA, AC005625.1, ENSG00000255983, CCNE2, RPL17,
MTRF1L, HNRNPM, NAA35, RBM38, FAM131C, FRG1, DPP6, FAM53B, C18orf54, PITX1-AS1, KCTD13, ENSG00000242186, MTFP1, SPATA6L, TBC1D26, ZNF850, GPHN, SAMD12, DLEU2, PAN2, PITX1, TMEM126A, RASAL2-AS1, SNORD58B, DBF4B,
WDR3, LINC02777, RNY3, PRDM11, UTP20, FKBP11, CYLD, METTL26, SFT2D3, CFAP58-DT, BORCS5, ACBD5, PROSER1, SND1, ADGRE5, LOC124904695, HOXD4, OSGIN1, DUSP11, SH3BGR, LINC02864, MTF1, PYROXD1, HOMER2, SLC29A1,
URGCP, AC009309.1, LINC00921, RNA5SP146, TRIM59-IFT80, EN2, PCCA, UQCRC2, SH3BP2, MAPK10, PIGB, BLOC1S4, SLC39A6, SMG1P1, KIZ, AC061975.4, ENSG00000246982, MICB, MCTS1, EXOC4, ENSG00000270299, ICA1, KLC4, ENSG00000225173, PANK1,
UBL3, CYBRD1, UBR7, CRELD2, PEX5L, CUEDC1, MIR141, ENSG00000105793, WDR31, KRTAP5-10, BANF2, BCAP31, APC, H2BC8, PCDHAC2, AC233992.3, AFG3L1P, SPRY4, AC005696.1, TBC1D14, RSRC2, TPM3P9, ZEB1, RER1, PAEPP1,
PALM3, CSAG4, PRR11, MIR106B, ZNF174, ENSG00000224467, CDKL1, SNORD35B, AL358613.2, CFAP298-TCP10L, JPT2, TRIM29, STX12, CLP1, HADHB, POLR3G, CKLF-CMTM1, PCCB, OSBP, TRAPPC13, ACY3, CYBC1, KLHL8, ZNF84-DT, AMBP,
PET117, KCTD10, SNTA1, LOC100419861, MRPL53, QTRT1, RTP1, ENSG00000233021, ACOT7, RABGAP1L-DT, SCAMP5, ACTG1P25, MTF2, HMGB1, NME6, ABCC13, H3C6, MUC1, WASF1, PDAP1, MAPK6, ANKRD17-DT, GRHPR, ETFBKMT, FAAH2,
HDAC6, AC092111.1, FOXD3, ATP6V1B2, C6orf47, APMAP, PTPN7, MATR3, HDHD5-AS1, CASTOR3P, RMDN1, AC242426.2, RPP25L, H2BC5, ENSG00000256028, KCNG3, ERGIC3, MIR378B, PEX26, AC068643.1, HEATR5A-DT, MSANTD4, G2E3, SNORD115-14, PABIR1,
DNAJC24, MXD3, CCND3, ENSG00000270761, MIR3178, RORA-AS1, AC135048.3, ZFP91, RRP12, FAM53A, SNHG33, TYW2, UBE2F-SCLY, ENSG00000266950, SGPP1, LRRC61, ESCO2, BRD2, CSNK1G2, RN7SK, PRORP, FAM24B, ZNF74, ENSG00000255236, ZNF581,
HIGD1A, MIR5189, UHRF2, NMB, ENSG00000230337, MATN1, SLC9B2, ENSG00000237753, ABL1, AMN1, MAPK7, AC007403.1, H3C12, MIR6068, NPC2, RPL10, BLM, NSUN2, PPIA, ENSG00000253720, USP47, CEP44, KCNB1, SLC25A13, NOL9,
AOPEP, SMARCD1, CD55, TMEM161B, CP, RNF20, MYO5A, GABRR1, CAMK2G, PSMD9, WWTR1, LYSMD1, ENSG00000247324, TRMT9B, FBL, TRIM25, SNORA26, NUDT2, TOMM40, AC090844.2, ENSG00000261553, AL359711.2, DIPK2A, ENSG00000282508, GDF9,
TMF1, ENSG00000257808, ENSG00000260774, ANKS3, ENSG00000259826, SAMD11, TAL1, PEAK3, EPHB3, SRSF4, METTL25, CRYM, HSPB6, UPF2, MAPKAP1, NUBP1, MRPS18C, ZFY, STIM2-AS1, MIR6853, MRPL21, FOXJ2, THAP10, FENDRR, DSCR9,
C3orf86P, NAE1, TYW1, INTS6-AS1, SLC9A8, CHI3L2, ZNF845, CORO7, LLPH, DPP10-AS3, USP3, MRPS26, ZSWIM6, WBP4, WDR26, AKIRIN1, H1-4, ARHGEF17, RHOBTB3, LINC01164, WRAP73, TANGO6, PSG4, ENSG00000283201, COXFA4,
ENSG00000261431, HCFC1, NCAPG, ENSG00000224786, MAP2K2, ITGA9-AS1, GALM, UBXN8, LOC124904048, NUSAP1, IK, KCNN4, DRC7, SLC35C1, SNHG20, FAM86B3P, SERTAD2, TAF12, ENSG00000267088, RNU6-430P, RNF216P1, CCDC24, ENSG00000255254, FGF14-IT1, PANO1,
SIRAL2, DACT3-AS1, RPS10, SMIM15, SAXO1, MORC1, RNF41, ENSG00000215067, PARK7, PSMA3-AS1, CACNA1A, RDH13, RPL13P5, RNA5SP493, AAMP, TTL, ENSG00000266364, ANKRD37, TOP1MT, ECI2-DT, TRIM16L, POLR3A, LYRM7, OSBPL7, ZSCAN32,
LINC03064, MAP2K4P1, COL18A1-AS2, LINC00620, NDFIP2, B4GAT1-DT, CEP95, KTN1, ENSG00000261067, IRF2, POC5, MIR1538, CHAMP1, WNT10B, TSKU, ENSG00000275688, AP003498.1, RPL23A, FRMD6, RAD51, AC008622.2, NGDN, DCAF6, ING2-DT, IL17REL,
UAP1, LARP1B, NTAQ1, TRIQK, DGKH, COX7A2L, SENP2, IMP4, SPECC1L, SYCP2L, PARD6B, NAMPT-AS1, GEMIN6, BIRC7, ATP8A1, CLDN7, ENSG00000235685, ENSG00000272853, PRSS27, HINT1, C6orf120, SELENOM, POLR1C, HMGB3, KDM7A-DT,
LRRC14, MYO19, COX10-DT, NDUFAB1, RWDD1, NUBPL, SCYL2, PAPSS1, THUMPD2, NEK1, AC090618.1, AC135178.4, ENSG00000255427, SLC15A4, FTO, NET1, ENSG00000226864, PDZD11, CUL7, ZRSR2, TPM4, ADAM17, BNIP3L, ENSG00000232668, RTEL1,
LACTB, CALM3, AL445490.1, HMGCS1, MYO15B, RBBP5, NIFK, NOD2, MGST1, ACVR2B, ELAPOR1, ACE2-DT, SLC17A5, NAT8, ENSG00000274167, CCDC112, ASH2L, GIN1, ST3GAL4, MIR194-1, PRR7, RPL7L1P8, PGBD5, COMTD1, LINC01285,
NR6A1, TACR1-AS1, CCDC191, SATB2, CREG2, CALY, BMPR1B, STRBP, ENSG00000176912, DSCR8, SPATC1L, SQSTM1, ENSG00000250222, PTGES2-DT, DUSP5, TMED5, AC126175.2, FAH, ZBTB40, NME2, XKR9, SPTLC2, ZNFX1, MIPEPP3, ZNF622,
ENSG00000159216, ATG16L2, ING5, ENSG00000231808, ZFX, LTF, AL645939.4, MAN2B2, CTXN2, TMEM167A, ETF1, B4GALT7, ZIC4, RGS9BP, GUSBP2, CSNK2A1, CAPZB, CEP104, AL731577.2, PITHD1, FCHO1, PPIL3, RNA5S6, PLBD1, LOC100652758,
USP51, RNF103-CHMP3, ZNF229, QKI, TLCD4-RWDD3, GDAP1, ENSG00000258529, PSMA5, SLC25A36, MIR3180-4, DPP7, UNC5B-AS1, WDR27, ZNF473, TTC13, SLC6A8, SPEN, ENSG00000228481, DSN1, FOSL2-AS1, CCDC12, ENSG00000237352, PPA2, RNF216, VMAC,
PIP5K1C, ARF4, PPP3CC, PPOX, C21orf91, LINC01128, DENND5A, RNU6ATAC32P, KRTAP5-2, CWF19L1, ERCC5, AC139493.2, SMCO2, COX16, CDK5RAP1, TMBIM1, LATS2, E2F4, PLEKHJ1, MT2A, HMGB1P36, LINC02733, CD7, ENSG00000235189, C16orf95-DT,
NUP43, MTA2, RPL3, MIR3155A, ADPRH, MIR3189, SAXO2, BDH2, ALG1L2, BRAP, GAPDH, AC098934.4, TRAF1, KIF23, TGFB3, SPINT1, CFB, INTS11, EOGT, SEPTIN7-DT, DTNA, RIF1, HAMP, GTF3C3, MRGPRG-AS1,
CSK, FBXW9, ZDHHC16, FHIT, RNF224, PHLPP2, KDM3A, RPUSD2, PIGG, RNF2, SNX11, TSPYL4, CYFIP1, KIAA0825, SLX9, EVA1B, SRP19, ZNRF3, TRIM28, AC034102.3, MRPL15, PPP1R35-AS1, EMP3, USF3, KLHL35,
ENSG00000227543, CC2D1A, MPLKIP, MIR5694, RNF7, LAD1, INTS13, WAC, GALK2, AC004233.1, TMEM50B, ENSG00000279959, NFE2L3, C11orf98, USP45, LRRC71, DUBR, ZNF497, CCDC121, RAB39A, MB21D2, ENSG00000254829, SLC10A3, GLCE, LINC00365,
NFKBID, BUD23, NDUFAF4, IMPA1, CNPY2, PRKAR2B, LINC02747, NOL6, ENSG00000267340, CFAP161, HERC3, PSEN2, HAUS5, ENSG00000273217, BOD1L1, AC005537.1, AP003555.1, ZNF700, DYNC1I2, ENSG00000227685, AL512604.3, BAALC, ENTPD1-AS1, CREB3L2, ENSG00000280571,
CENPH, CMTR1, OSBPL9, NUP35, HEATR4, U2SURP, C12orf57, F11R, TMED10, AC025257.1, DDX21, ATL1, HILPDA-AS1, PRKD2, C9orf40, CNKSR3, TCEANC, ACKR1, CHUK, MFN2, ELOVL1, AL353708.1, ENSG00000233825, DDN, CYB561D1,
SNU13, SPART-AS1, ENSG00000240790, PDXDC2P-NPIPB14P, NDUFV1, ABCC4, AC100778.3, ERLEC1, PPP1R35, RPL11, FIRRE, TSSK3, MRPL35, AL353801.1, DENND6A-DT, MPHOSPH6, ATRN, SNORD59A, CCT6A, GALNS, RNVU1-26, RSBN1L, AC147067.1, NSUN7, CDH4-AS1,
TACC3, OPN3, ENSG00000169093, RPAIN, TIMM44, ENSG00000259595, PPM1F, MAP2K1, RBIS, GNAL, ENSG00000201423, RPL13A, ENSG00000270673, E2F8, MIR378A, TOR1AIP1, IFT25, ENSG00000230952, CNOT4, KPNA6, AC116616.1, ENSG00000255234, AL022157.1, POLB, SMPD3,
AL590438.1, BTBD9, YWHAZ, ENSG00000141979, RALGDS, AC073263.2, LDB1, MTCO2P32, WDTC1, TCTN2, CEP43, ZNF280B, PANK3, MTOR, GARRE1, UQCC6, SLC2A6, GYPA, DDIAS, NDUFAF7, TMEM138, AP001363.2, CFAP54, HID1, OSTC,
RESF1, ENSG00000272721, AL121759.2, SLC25A35, FADD, HDHD2, ENSG00000254635, NME4, EIF3B, AKAP1, METTL22, PPP2R5E, PSMC5, SLC66A1, PPT2, LINC03052, WWC2-AS2, RGS9, ENSG00000283580, CCNB1, ENSG00000256100, PER3, AL020997.2, PRKDC, PPP1CB,
ENSG00000259054, TEPSIN, ENSG00000272556, CFAP221, LOC105375115, AL136141.1, RXRB, ANKRD19P, RAP1GAP, KDM5A, RASSF1, URB1, TMED2, LRRD1, ENSG00000229766, Vault-3, ENSG00000236519, DUSP4, AL161937.1, RNU6-1069P, LOC105378482, TPRN, YPEL2, ENTPD3-AS1, AVL9,
RCN3, CD37, SURF4, AC100791.1, METAP2, PACRG, MOB4, COPA, CPSF1, SUPT4H1, UNK, LINC01630, MBOAT2, GATD1, ERVE-5, PNKD, ENSG00000115239, SCAND3, ENSG00000227141, PXK, SENP1, PARP3, NRDC, SLC26A8, C1QTNF1-AS1,
STRADA, PPP4R2, ENSG00000279840, GPR108, EPB41L4A, WHSC1L2P, PLOD1, ADAP1, SRSF6, ACCS, ZNF571, GATB, ENSG00000279283, PLD1, SNORA24, FBXO5, GLE1, TTBK1, WDR25, ENSG00000235910, ANK1, AP003064.1, CCNDBP1, RPL7L1, ENSG00000238045,
CERS5, NOL3, KRTCAP2, ENSG00000283635, SP8, IFI30, MCFD2, EEF2KMT, AC023790.2, AF015720.1, SERF2, SYNJ1, ZC3H4, STK33, IL18R1, TBC1D17, MRPS30, ENSG00000226900, MRPS7, FUNDC2, CATSPER2P1, PTGES2, MIS18A, AL157400.5, WASL,
PERM1, SMARCD2, RUVBL1-AS1, FREM2, MAML3, FGFR1, SH3BGRL2, KLHL32, LOC100422399, GLOD4, LOC284798, ENSG00000272734, RAB11B-AS1, C3orf85, D2HGDH, ENSG00000223653, TTC33, IPO7, LINC01778, RAB5B, COX10, PRICKLE1, NACA, TPRG1, AC011468.5,
SSBP4, PMS2CL, ENSG00000280265, TELO2, TIMELESS, ENSG00000229388, EMC10, DENND2C, LOC124904332, DZANK1, CEP41, ZNF576, LOC124902280, AC068675.1, ENSG00000224078, SLIRP-OT1, FBXO8, PAPOLA, OPRL1, DLD, H2BC16P, STK24, CCT6B, AP4M1, EPS8L3,
AGPS, ENSG00000275674, SMIM13, DDX59, PPIL6, ZBED8L, PPP2CB, NMRAL1, NT5DC3, RAP2B, AHI1-DT, NPM1, LILRB1, CDK19, XPO5, USO1, LOC100419318, MTTP, ZNF3, YIPF4, TRIM21, TMEM170B, ALKBH6, ITGB1-DT, DECR1,
CENPA, RNF181, ABLIM2, SYPL1, ENSG00000279257, RARS1, XRN2, LPXN, ENSG00000273677, PBX1, BUB1B, ERLIN1, WDR43, A2M, GNS, CDKN3, LNX2, ENSG00000270604, NRXN2, MRM1, ZNF232, KIAA0408, DHX15, KLK8, ENSG00000100101,
TMEM223, ENSG00000233908, PARVG, AC092332.1, SLCO4A1, LHFPL5, AC105137.2, ARFIP2, MIR548AL, LINC01432, ENSG00000269954, CUL5, ZNF107, ZNF280C, PCBP1, MRPL51, CNDP2, NSRP1, BMP4, LINC03015, GSAP, SCUBE2, PPM1D, PSMA7, ARMCX2,
ENSG00000274915, GABBR1, ADK, KAT2B, JUNB, USP3-AS1, FZD3, ZSCAN26, SYT1, VPS29, ACSF3, CCDC71, DEPDC7, BLOC1S5, SLC30A10, TMEM120A, EIF4B, RCE1, LINC01634, CTNNA1-AS1, ENSG00000248121, SORBS1, IKBKB, TMEM178B, MET,
CBR4, ENSG00000279114, ZNF37A, NDC80, NDUFS5P1, CARS2, IZUMO4, CXCL3, LOC100996437, C19orf47, ENSG00000226419, ENSG00000237854, AP003419.3, ZSWIM8, SKIC2, ENSG00000267148, SEPTIN9-DT, ENSG00000280671, TSHR, SSBP3, DENND4A, ZNF582, KCTD14, NDUFA6-DT, MIR548AS,
COX20, ELAVL1, TMED7, MED28, CAPN10, TMEM134, RGS10, MIDN, C2orf15, CCDC59, FDFT1, AGO2, CEP131, ATF1, INTS3, ZFYVE1, LMNA, RPL41, C8orf82, TLNRD1, HNRNPUL1, CKAP2L, PHKB, MIR1224, COQ2,
TBX18, ENSG00000230185, TSPOAP1-AS1, ZNF8-DT, SETD1A, PPHLN1, CLDND1-AS1, TUBG1, ENSG00000248161, ECE2, STT3A-AS1, RPN2, NR4A1, PSAT1P3, ENSG00000253390, TCP11L2, ACAA1, AC022007.1, GFI1B, INO80, RTL10, ATP6V0C, C14orf93, RPL18AP10, RERE,
DEDD2, LGR4-AS1, ZNF668, MTPAP, TEX264, MTCH1, PRODH2, GPD1L, LINC02022, DISP2, ZNF286B, ZNF48, HSPA2, NQO2, VOPP1, TCP1, C2orf69, SLC12A6, ATXN7, KXD1, SLAMF8, TMED9, DOP1B, AL732314.6, CEP85L,
AC079305.1, DDX46, ICAM2, SESN2, PNMA8A, CHCHD2P1, LDHA, AL356441.1, TTC28, SUGT1P3, AC119427.1, TRAPPC4, CNOT12, RPL26L1-AS1, AC010632.1, KIAA1143, MIR3164, PANX1, ATF7, ETHE1, CCDC51, ZMYM2, OGFOD2, RAC2, DRC12,
LOC124900372, GTF3C6, PLCG1-AS1, APOOL, ASL, ENSG00000273724, TIPRL, MDH1, ENSG00000250644, ENSG00000254233, MAFK, ALDH2, GPLD1, ZNF354A, HM13, ENSG00000214900, ANKRD53, MRPL52, ZNF385A, ENSG00000278962, ERBB3, TCF4, ZNF337, AC026785.3, ENSG00000249520,
TMSB10, AKAP10, AC005828.5, LINC01843, BTBD6, TRIM24, MRPL45, ENSG00000272086, RPL36P6, BRAT1, COX6C, NCKIPSD, KRT18, RNA5SP324, CCDC159, POGK, TRAF3IP2-AS1, AC068473.5, AKAP8, SMIM14, APP, HOXA10, COXFA4L2, ENSG00000145075, GLRA1,
GNE, MAP3K2, LCMT2, TARBP1, SLC1A4, SFR1, ENSG00000260170, AC025766.1, PBRM1, SAMSN1, RNU4-86P, CCND1, SLC7A6, PIK3IP1, MORF4L2, CYTH2, ENSG00000255921, FN1, MYLK, KIAA2013, LINC02912, MED6, CAB39, TAP1, PRXL2C,
NR4A2, TP53INP2, DNAH2, ANGEL2, MPHOSPH8, PRR29, MTMR14, RAN, RAB7A, RHNO1, TRPV2, ARSK, DICER1, DIP2C-AS2, PICALM, LACTB2-AS1, FCRLA, IFT81, PAIP1, MIR191, NPL, ANP32B, EHMT1, BNIP3, ZNF654,
PPP1R12A, ENSG00000252211, ENSG00000280233, ANKRD40CL, RNU7-1, LINC00853, GALNT5, PIGF, LBR, TSPOAP1, P2RX4, SPTLC1, THEM4, FAM20B, STAR, TCHHL1, TINF2, LOC105369728, ARMC3, TAB1, SERP1, NUP160, MPHOSPH9, VAV2, AC103952.1,
MARCHF5, ENSG00000260018, MAP3K12, CLASP1, SNAPC2, EVI5, SPATS2L, AMIGO1, CDC16, STAG3L3, CFAP144, ENDOV, ERI1, GOT2, TUBB2B, LINC02371, SYNGR2, RALGAPB, USP37, TSPAN4, FABP6, CEBPA-DT, RBM7, ENSG00000235079, SLEAR,
ZNF674-AS1, ERBB2, PARP11, HES1, ERGIC2, MIB2, LARS1, DHX34, NOSTRIN, ST8SIA6, MIR451B, CBX5, CFAP184, OSBPL10, PTRH2, KCNH6, ZFAND2B, HARS2, NMNAT1, LRP3, GLT8D1, ADPRM, JARID2, IL17RC, PLA2G4C,
BIK, OXSM, FBXO48, FHIP1B, PKNOX2, MALL, RPL7, COQ10A, LOC105373888, KATNBL1, DKKL1, PRMT1, ENSG00000272896, SEMA4A, RIOK1, ENSG00000279450, ARAP1, MIR7973-1, SORT1, PLXNB3, UBQLN1, ENSG00000225978, RBM14, KPNB1-DT, TLE2,
ARL8B, BCL2L15, BRF1, AL353803.2, TRAPPC2B, AC069185.1, PHF3, RNF214, DPY30, BAHCC1, MLF2, TMEM39B, STAG3L1, GPR137B, ZNF76, AKT1S1, LOC124904631, GPR137C, MED19, GPR157, LOC124902453, CYTH1, ZNF343, PGD, ZBTB49,
CTDP1, WDR12, TNIK, AC008982.2, ENSG00000229155, ENSG00000228801, DNASE1, DRC5, CCNA2, KRT10, RPL21, ENSG00000235058, LINC02018, AL354824.1, SLC22A5, MIR3131, ENSG00000232718, AC133552.5, UBR1, TGFBR3, ATXN2L, LRRC34, AC004917.1, GPHRB, BPHL,
TMEM9B, HAX1, ZNF890P, MAGI2-AS3, WASH3P, MKKS, LIG1, NOTCH2NLA, TRA2A, ZMYND19, TRAPPC5, SUMO3, FBXO6, STON2, ZNF268, ZWINT, CIZ1, UBE2F, PUS7L, CBFA2T2, C7orf25, TXLNA, ERF, F2RL1, ENSG00000267036,
R3HCC1L, ASPHD1, FDXR, SAMTOR, ZNF79, UQCRC1, BCS1L, GCSH, GPR35, ZNF7, YTHDF3, ACTR2, ACE, POLE3, TARBP2, STYK1, MPP1, FYN, EEF1A1, GRWD1, FOXA1, PSPH, NDUFB7, RPLP1, SASH1,
AC004771.3, ZNF669, TTLL1, ARVCF, CUTA, TMEM179B, MIEF2, ENSG00000259003, NSMCE1, IMPACT, ZNF510, ENSG00000237945, PUM3, CT75, RRP36, ULK3, SYDE2, STPG4, SUN2, RDH11, PLA2G4E-AS1, MIR6790, CFTR, DMAC2, ENSG00000233547,
GNL1, CLEC16A, ENSG00000269038, AC015802.4, TBC1D3P1-DHX40P1, PRSS29P, NKX2-5, MRPS22, SOHLH2, FAM50A, NR2C1, NAGK, LRRC3-DT, AC106028.2, KIF2A, HSD11B2, PRKCQ-AS1, SPOUT1, TSPAN32, ENSG00000263063, LINC01332, CRTAC1, BBX, ENSG00000269755, HERC2,
AZIN2, AL645608.2, MIA2-AS1, PDIA5, SLC38A4-AS1, ITPR1, GAK, BPTF, PHC2, LAP3, UGDH, ENSG00000278971, NBPF19, ZNF212, HES6, PEPD, ENSG00000261071, TMEM192, PSMD6, SLC26A6, PDF, ITGB4, SNORD34, PRRC2B, BRCA2,
PPP2R1B, SLC22A4, ZDHHC2, KTI12, ENSG00000279119, MTA3, ENSG00000258072, RBCK1, AGK, HSD17B2, ENSG00000268186, FOXD3-AS1, RAB11FIP1, WHRN, ENSG00000273432, CCDC107, FIS1, ENSG00000120709, PTPN23-DT, LOC102723834, KRABD2, WDR24, LOC644909, PIN1-DT, SLC66A2,
CD151, RAP1GAP2, BIRC3, MRPL46, PACC1, SACK1A, CEP135, AL356859.1, CETN3, ENSG00000253348, NYAP1, HEBP1, FAM151B-DT, TSSC4, CASS4, ANAPC1, MIF4GD-DT, MAP3K2-DT, LOC101926907, LAMB1, TSC22D2, ENSG00000256591, ENSG00000188223, TTPAL, ENSG00000236347,
ADCY7, UBAP1, AL080276.2, COP1, MUL1, LINC02166, INTS6, RCAN1, USP27X, ZNF789, RPL24, WDR33, ENSG00000283219, RPL6P4, RPL18A, ENSG00000229048, OARD1, HPS5, RPS10P2, AGO3, PAPOLG, GALNT7, SOWAHC, LINC00870, RN7SL774P,
F12, CHKB-CPT1B, PTOV1, RPL13AP17, SAXO5, PHYH, ADGRG7, LOC105370532, AC010205.1, LINC00881, AC103702.1, OSBPL8, CPAP, GIHCG, TRAPPC10, ENSG00000283627, LEF1, ZNF44, LOC124901582, SSX2IP, YIPF7, AL139246.4, PTPMT1, EMC4, DIS3L-AS1,
ENSG00000260923, KAT7, WDR19, GIT2, C1GALT1, MYL11, HLCS-AS1, STX6, MIR6781, ADSL, LRRC73, NRF1, ENSG00000248092, ARIH2OS, ENSG00000244879, RNF220, TUBGCP6, TRDMT1, AC244453.2, HYAL3, ENSG00000255700, UBE2D4, CAMLG, AP5Z1, ARSJ,
TMEM42, BLOC1S5-TXNDC5, ASB9, MAPRE2, CNPPD1, OAT, AJ003147.2, GALNT10, AC010761.2, VPS35L, NUDT19, RNF6, SMIM12, MLF1-DT, DCP1B, MVB12A, CHD9, ENSG00000197912, AL008718.2, AC108134.2, FAM162A, ZNF572, ANO10, NXT1, NQO1-DT,
AKAP8L, COA1, GGA2, MYO9B, HNRNPH2, CSF1, XRCC4, ENSG00000226580, SMPD4, ENSG00000256206, GMEB2, ZNF814, SNORA21, SLC12A2, ENSG00000279533, TMX1, ROGDI, LOC105373496, POP7, CTDSP2, ABLIM1, KRIT1, PTK2B, RPL17-C18orf32, ENSG00000259257,
ZNF691-DT, GNA15, NUCLEOLIN, SYCE3, AACS, PTPA, HS2ST1, BLZF1, SNX13, DDX17, EOLA1, ENSG00000281162, AC009268.2, ARHGEF3, LARP7, ZFTRAF1, RN7SL521P, FAM86C1P, RHOT2, NFE2L2, PON2, ENSG00000272916, ZNF805, CROCC, SRRM2-AS1,
TBC1D3F, AP001107.4, LINC01227, UVSSA, ENSG00000234457, PWWP3A, TMEM150B, GINS4, RMRP, MTCL2, SARAF, ENSG00000187534, ARRB2, NGEF, TNIP1, DDX43, WNK1, SEMA3B, B4GAT1, TMOD1, ZMIZ1-AS1, MTIF2, HNRNPK, TLCD1, AL135905.1,
FEV, TRIP11, PDHB, PCGF3, ENSG00000259687, N4BP2L1, ENSG00000234494, TMCO1, CDYL, PCYT1A, ZNF585A, MACF1, MIR3659HG, IGFBP6, KCTD15, RHAG, TRMT1, METTL5, ZC3H7B, AL357033.3, AC022098.4, ENSG00000271991, EIF2AK4, MAB21L4, DIS3L,
RNF26, AC051619.7, STXBP5-AS1, AC016722.1, TMEM115, MROH6, CYB5R4, ADAMTS3, SLC12A2-DT, LNCMB1, TRPM4, MARCHF7, FRG1-DT, AC008764.7, AC010327.5, AC005256.1, C2orf68, NHSL3, NFIA-AS1, ZBTB5, STAG2, LTBR, RRM2B, C1QL1, ZNF865,
ARHGEF18, UNKL-AS1, SNAI3-AS1, RASSF5, RPL30, MNS1, FRMD8, MIR5695, IGF2BP3, SLC39A14, LRRC8B, ERV3-1, AC092634.4, LRRC37A3, SLC16A13, ENSG00000258384, CARD8-AS1, ENSG00000277705, FAM161A, LOC105372710, OTUD6B, AC008897.2, STX1A, VPS26C, CIRBP,
USP19, HOXA5, CKB, PRPF40B, KIF13B, ENSG00000245552, AC007950.2, ENSG00000267059, PARP9, CHST15, GPX1, HARS1, CARM1, ENSG00000223734, DGKG, EFCAB14, VPS9D1-AS1, ESRRB, AL139286.2, TEX28, CBLL2, SH3GLB2, ENSG00000261220, C1QTNF1, WWP2,
SCNN1A, BCL6, E4F1, MYNN, ZNF225-AS1, MCOLN2, CLPP, ENSG00000196096, ATF7IP, NCKAP5-AS2, PLIN4, ARFGAP1, LAMTOR2, MFAP1, NKX3-2, SLC18B1
